Gene list: PMC4459756 F3
Species: Homo sapiens
Database: Enrichr library PFOCR Pathways 2023
Study: PMC4459756
Set type: genes read from a pathway figure of a published paper
Resource: https://pfocr.wikipathways.org/

Genes (19):
- BATF (basic leucine zipper ATF-like transcription factor)
- BCL6 (BCL6 transcription repressor)
- CD28 (CD28 molecule)
- CD4 (CD4 molecule)
- CD80 (CD80 molecule)
- CD86 (CD86 molecule)
- CXCR5 (C-X-C motif chemokine receptor 5)
- ICOS (inducible T cell costimulator)
- IL12A (interleukin 12A)
- IL12B (interleukin 12B)
- IL21 (interleukin 21)
- IL23A (interleukin 23 subunit alpha)
- IRF5 (interferon regulatory factor 5)
- IRF8 (interferon regulatory factor 8)
- PTPN22 (protein tyrosine phosphatase non-receptor type 22)
- STAT3 (signal transducer and activator of transcription 3)
- STAT4 (signal transducer and activator of transcription 4)
- TH (tyrosine hydroxylase)
- TNFSF4 (TNF superfamily member 4)
